GO term: regulation of mitotic spindle assembly
Species: Xenopus laevis
Database: Gene Ontology annotations
Description: Any process that modulates the frequency, rate or extent of mitotic spindle assembly.
Identifier: GO:1901673
Synonyms: regulation of spindle assembly involved in mitosis
Parent terms: is a regulation of mitotic spindle organization; is a regulation of spindle assembly
Regulates: regulates mitotic spindle assembly
Aspect: biological process
Evidence codes: ISS sequence or structural similarity

Genes annotated directly (1):
- tpr.S (translocated promoter region, nuclear basket protein S homeolog): acts upstream of or within, ISS
